mucopolysaccharidosis
Homo sapiens, Rat Genome Database disease ontology annotations

A lysosomal storage disease that involves the accumulation of glycosaminoglycans in the tissues and their excretion in the urine.

Identifier: DOID:12798
Synonyms: mucopolysaccharidoses
Parent terms: is a carbohydrate metabolic disorder; is a mucinoses; is a lysosomal storage disease
Child terms with annotated genes: mucopolysaccharidosis IX (1); mucopolysaccharidosis X (1); mucopolysaccharidosis II (2); mucopolysaccharidosis VI (5); mucopolysaccharidosis III (8); mucopolysaccharidosis I (10); mucopolysaccharidosis type VII (1); mucopolysaccharidosis IV (3); Mucopolysaccharidosis-Plus Syndrome (1)
Evidence codes: IAGP association of genotype and phenotype; ISO sequence orthology; ISS sequence or structural similarity

Genes annotated directly (5):
- ARSG (arylsulfatase G): ISS from MouseDO
- GUSB (glucuronidase beta): disease progression, ISO PMID:2879381
- HGSNAT (heparan-alpha-glucosaminide N-acetyltransferase): IAGP from ClinVar PMID:18024218
- HYAL1 (hyaluronidase 1): IAGP PMID:10339581
- NAGLU (N-acetyl-alpha-glucosaminidase): IAGP from ClinVar PMID:10094189; IAGP from ClinVar PMID:20040070; IAGP from ClinVar PMID:20852935; 1 more

Further genes annotated to more specific terms (21):
ACAN, ADAMTS5, ARSB, ARSK, CCL11, COASY, COL27A1, GALNS, GLB1, GNPTAB, GNS, IDS, IDUA, MOK, PAK3, PITX1, SGSH, TNF, TNFSF11, TRPV4, VPS33A
